# response to salt stress

Organism: Mus musculus
Source: Gene Ontology annotations
Aspect: biological process
Evidence codes: IDA direct assay; IEA electronic annotation; IGI genetic interaction; IMP mutant phenotype; ISO sequence orthology

Any process that results in a change in state or activity of a cell or an organism (in terms of movement, secretion, enzyme production, gene expression, etc.) as a result of a stimulus indicating an increase or decrease in the concentration of salt (particularly but not exclusively sodium and chloride ions) in the environment.

Genes annotated directly (8):
- Agt (angiotensinogen): acts upstream of or within, IMP PMID:9557921
- Anxa7 (annexin A7): acts upstream of or within, IMP (occurs in erythrocyte) PMID:12925238
- Bax (BCL2-associated X protein): acts upstream of or within, IGI with Bdkrb2 (occurs in metanephros) PMID:16571598; IGI with Trp53 (occurs in metanephros) PMID:16571598
- Bdkrb2 (bradykinin receptor, beta 2): acts upstream of or within, IGI with Trp53 (occurs in metanephros) PMID:16571598; IGI with Bax (occurs in metanephros) PMID:16571598
- Kmo (kynurenine 3-monooxygenase): involved in, ISO
- Mknk1 (MAP kinase-interacting serine/threonine kinase 1): involved in, IDA PMID:9155017
- Nedd4l (neural precursor cell expressed, developmentally down-regulated gene 4-like): acts upstream of or within, IMP PMID:18524855
- Trp53 (transformation related protein 53): acts upstream of or within, IGI with Bdkrb2 (occurs in metanephros) PMID:16571598; IGI with Bax (occurs in metanephros) PMID:16571598

Genes annotated directly: involved in, IEA (5):
Agtr1a, Avp, Epo, Hsp90aa1, Pappa2

Further genes annotated to more specific terms (29):
- Ptk2b (PTK2 protein tyrosine kinase 2 beta)
- Akt1 (Akt serine/threonine kinase 1)
- Fxyd2 (FXYD domain-containing ion transport regulator 2)
- Slco1b2 (solute carrier organic anion transporter family, member 1b2)
- Mir99a (microRNA 99a)
- Slc12a1 (solute carrier family 12, member 1)
- Mir9-2 (microRNA 9-2)
- Mir30b (microRNA 30b)
- Mir7b (microRNA 7b)
- Aqp1 (aquaporin 1)
- Fbp1 (fructose bisphosphatase 1)
- Mir204 (microRNA 204)
- Trpv4 (transient receptor potential cation channel, subfamily V, member 4)
- Mir29b-2 (microRNA 29b-2)
- Mir434 (microRNA 434)
- Mir29c (microRNA 29c)
- Xrcc6 (X-ray repair cross complementing 6)
- Slc12a6 (solute carrier family 12, member 6)
- Pck1 (phosphoenolpyruvate carboxykinase 1, cytosolic)
- Capn3 (calpain 3)
- Mir451a (microRNA 451a)
- Mir100 (microRNA 100)
- Zfp36l1 (zinc finger protein 36, C3H type-like 1)
- Mir9-3 (microRNA 9-3)
- Akr1b1 (aldo-keto reductase family 1 member B)
- Mir29b-1 (microRNA 29b-1)
- Mir137 (microRNA 137)
- Mir9-1 (microRNA 9-1)
- Xrcc5 (X-ray repair complementing 5)

Identifier: GO:0009651
Synonyms: response to ionic osmotic stress; salinity response
Parent terms: is a response to osmotic stress
Child terms with annotated genes: hyperosmotic salinity response (23); hypotonic salinity response (4); response to cation stress (2); cellular response to salt stress (27)
